# cdp-alcohol phosphatidyltransferase activity

Organism: Homo sapiens
Source: Harmonizome dataset GO Molecular Function Annotations
Set type: molecular function
Association: gene-molecular function associations from curated gene annotations
Measurement: association by literature curation

Catalysis of the reaction: CDP + alcohol = CMP + phosphatidyl alcohol. (Gene Ontology, GO_0017169)

Genes (8):
PTDSS2, CDIPT, CDS1, CEPT1, PGS1, PIGF, SELENOI, CHPT1

Link: http://amigo.geneontology.org/amigo/term/GO:0017169
